Organism: Homo sapiens
Source: miEAA, GO Annotations indirect mature

microRNAs (107):
hsa-miR-93-5p, hsa-miR-98-5p, hsa-miR-202-3p, hsa-miR-6754-3p, hsa-miR-100-3p, hsa-miR-23b-3p, hsa-miR-586, hsa-miR-204-5p, hsa-miR-141-5p, hsa-miR-548ah-3p, hsa-miR-6760-3p, hsa-miR-519b-5p, hsa-miR-505-3p, hsa-miR-6837-3p, hsa-miR-302c-3p, hsa-miR-19a-5p, hsa-miR-4659a-3p, hsa-miR-503-3p, hsa-miR-4709-3p, hsa-miR-548am-3p, hsa-miR-4458, hsa-miR-4316, hsa-miR-106a-5p, hsa-miR-302d-3p, hsa-let-7f-5p,
hsa-miR-499b-3p, hsa-miR-412-3p, hsa-miR-34a-5p, hsa-miR-18a-5p, hsa-let-7c-5p, hsa-miR-124-3p, hsa-miR-335-3p, hsa-miR-548ae-3p, hsa-miR-4426, hsa-miR-518d-5p, hsa-miR-26b-5p, hsa-miR-203a-3p, hsa-miR-4662b, hsa-miR-194-5p, hsa-miR-3616-5p, hsa-miR-548j-3p, hsa-miR-1208, hsa-miR-520c-5p, hsa-miR-4659b-3p, hsa-miR-523-5p, hsa-miR-21-5p, hsa-miR-519a-5p, hsa-miR-5700, hsa-miR-520b-3p, hsa-let-7d-5p,
hsa-miR-223-3p, hsa-miR-6507-5p, hsa-miR-1294, hsa-miR-532-5p, hsa-miR-3688-3p, hsa-miR-519c-5p, hsa-miR-373-3p, hsa-miR-5093, hsa-miR-3658, hsa-let-7i-5p, hsa-let-7g-5p, hsa-let-7b-5p, hsa-miR-526a-5p, hsa-miR-4635, hsa-miR-4777-5p, hsa-miR-548aj-3p, hsa-miR-23c, hsa-miR-4500, hsa-miR-4729, hsa-let-7a-5p, hsa-miR-335-5p, hsa-miR-4647, hsa-let-7e-5p, hsa-miR-573, hsa-miR-130a-5p,
hsa-miR-125a-5p, hsa-miR-374a-5p, hsa-miR-548aq-3p, hsa-miR-548x-3p, hsa-miR-4667-3p, hsa-miR-6795-3p, hsa-miR-2278, hsa-miR-29b-3p, hsa-miR-155-5p, hsa-miR-29a-3p, hsa-miR-23a-3p, hsa-miR-3679-3p, hsa-miR-4677-3p, hsa-miR-19b-3p, hsa-miR-520g-5p, hsa-miR-24-3p, hsa-miR-125b-5p, hsa-miR-518e-5p, hsa-miR-518f-5p, hsa-miR-19a-3p, hsa-miR-3185, hsa-miR-6826-3p, hsa-miR-1-3p, hsa-miR-522-5p, hsa-miR-6887-3p,
hsa-miR-499a-3p, hsa-miR-580-5p, hsa-miR-6875-3p, hsa-miR-146a-5p, hsa-miR-5582-3p, hsa-miR-5692a, hsa-miR-4670-3p

microRNA set: response to molecule of bacterial origin (GO:0002237)
